Organism: Homo sapiens
Source: Harmonizome dataset DISEASES Text-mining Gene-Disease Association Evidence Scores
Set type: disease
Association: gene-disease associations from automated text-mining of biomedical literature
Measurement: association by text-mining

Genes (59):
OR4C12, PTPRS, CADPS, SYP, ASMT, RFX3, ZFHX4, NIBAN1, PCDHGA10, SAG, RGS16, POU5F1, LINC00207, SCGN, ENO2, POU4F2, NEU2, DICER1, GFAP, CHGA, OPN4, RHO, HOXD13, SOX4, RLBP1,
PANX1, PPEF1, RB1, PRAME, NEFM, CRX, FLI1, AFP, TFE3, SOX10, CDSN, RBP3, CD99, SMARCB1, HNF1B, CDAN1, AGO2, CD9, CRYAB, NANOG, RBFOX3, TP53, COL7A1, CD24, KRT18,
PTER, SOX2, PTPRC, MLANA, CDK6, MAP2, ALPG, ALPP, ALPL

Set: pineoblastoma
A pineal gland neoplasm located_in the brain. (Human Disease Ontology, DOID_1664)
